GO term: caspase complex
Species: Rattus norvegicus
Database: Gene Ontology annotations
Description: A protein complex that contains one or more cysteine-type endopeptidases (also called caspases), which give the complex a peptidase activity with specificity for the hydrolysis of aspartyl bonds. These complexes may be involved e.g. in apoptotic or inflammation processes.
Identifier: GO:0008303
Synonyms: cysteine-type endopeptidase complex
Parent terms: is a endopeptidase complex
Child terms with annotated genes: GPI-anchor transamidase complex (5); calpain complex (2)
Aspect: cellular component
Evidence codes: IEA electronic annotation; ISO sequence orthology

Genes annotated directly: part of, ISO (5):
Casp1, Casp2, Casp3, Casp6, Casp7

Genes annotated directly: part of, IEA; ISO (4):
Cflar, Casp8, Fadd, Casp9

Further genes annotated to more specific terms (7):
Pigk, Pigt, Capn2, Pigu, Pigs, Capns1, Gpaa1
